Organism: Arabidopsis thaliana
Source: Plant Cistrome DAP-seq (O'Malley et al. 2016) (part 2 of 2)
Assay: DAP-seq on PCR-amplified, unmethylated leaf genomic DNA
Peaks: 16729
Target rule: peak summit from 1,000 bp upstream to 200 bp downstream of the gene start

Genes with a peak near their start, continued:
ALDH3H1, KAT1, TLP1, AT4G14730, AT1G12460, AT3G18790, AT5G58030, SIEL, ATG12A, AT2G17650, D-CDES, AT1G77682, MBD10, AT3G54100, AT3G20966, AT5G45020, SHM7, AT1G27752, AT3G23955, VAT1, AT5G05600, AT3G60210, AT5G47229, AT3G13670, AT5G59600,
MYB110, AT3G46616, AT1G56230, LNG1, TGA6, AT3G52565, AT5G44150, FLA17, SAPX, sks13, AT1G30282, OZF2, AT3G13480, AT3G12000, CINV2, AT2G35760, AT2G01913, RAV2, AT1G55205, GMII, AT2G35030, MYB97, AT5G65490, AT4G20420, AT3G62710,
ATMPK8, MRE11, AT3G13229, ABCG3, HO3, LAS1, EDA11, AT1G69710, TOM6, AT2G43300, AT3G48200, NAC085, AT5G25102, CHR4, ACA8, AT5G45120, AATP1, AT2G17930, AT2G11852, AT1G50290, AT4G36120, AT5G18220, AT2G14810, AT1G22885, AT1G28150,
AT1G30680, CNGC13, AT3G57157, SQE6, AT1G71210, AT3G54450, CRF1, AT5G53900, CYP71B36, AT3G62180, AT3G14330, AT4G12405, AT3G11450, AT1G79770, AT4G21910, AT3G50780, AT3G29060, LARP6a, AT1G12340, AT2G17710, CRK2, AT2G34460, AT3G03460, IQD27, RABA1c,
AT1G29240, CBL10, AT1G47317, AT1G62045, IM, AT5G17970, AT3G59230, AT3G26140, AT3G07090, GLP9, AT4G27870, AT5G26090, ANT, AT1G54720, GRF8, TY1, AT1G09220, AT1G68250, MSP2, AT3G51390, BRH1, AT2G30600, GLR2.8, AT5G42070, AT5G51570,
PMT1, AT3G56030, AT5G60470, LSH9, AT5G55460, AT1G20120, AT4G02410, AT1G70505, NEK6, RLP3, AT3G21620, AT1G29357, SBI1, AT1G68630, AT1G04350, PAL3, AT3G58150, ECH2, AT2G36895, AT5G40020, AT4G32110, AT5G62570, AT3G45200, OXS3, AT1G52110,
AT1G28140, AT2G02750, TDT, AT5G18460, AT5G14890, AT2G25690, AT5G19430, AT3G09870, AT4G01671, NUDT12, ARAD1, SPL10, UFO, AT5G13030, VFB2, AT1G08590, CNGC18, AT1G29850, AT2G35637, ATWHY2, AT1G06265, STS, AT2G44500, CYP71B9, B ALPHA,
AT5G48790, AT1G61370, AT1G76010, AT4G08406, AT1G09300, AT3G04000, AT3G57490, AT5G55440, XERO1, NAC001, ARI14, AT2G19310, COBL2, MYB1, XIJ, ATX1, IDD14, RLP51, AT1G45242, AT5G48730, AT3G53550, AT5G37900, AT1G56400, AT1G05980, AT5G49110,
AT4G20840, AT4G17670, CHR38, UBC35, AT2G27270, AT3G49800, AGL96, AT1G02300, RLP57, AT4G22233, AT3G33528, AT5G63180, AT4G04340, AT3G13800, AT2G43310, AT4G34300, AT1G28710, PTL, AT4G23120, BRL3, BEN1, AT1G52670, AT3G24070, AGL82, AT5G66860,
AT3G27180, AT1G77885, AT5G20130, UGT84A3, AT3G15359, HSFA7A, AT1G19500, AT1G53250, AT4G01020, AT5G44973, AT3G14670, AT3G12900, MIR781a, AT1G04570, PRK5, AT3G06920, AT3G06240, TPS03, AT1G74490, AT4G33970, AT1G76280, AT5G13810, AT5G65470, MSRB9, FDM3,
AT2G12905, AT4G03140, DHS1, AT2G44230, PTAC9, POP1, AT3G45638, AT4G22740, AT2G41620, MYB88, AT1G23160, AT1G71110, ASG8, AT1G32950, IQD25, AT2G17940, AT5G44578, AT5G18407, TAS3, CCC1, AT2G47895, AT1G37020, WIT2, CSLD2, AT5G51160,
ACT3, IMK2, AT2G46000, AT5G63250, AT1G29830, AT4G16380, AT3G55190, bZIP1, AT4G24730, AT1G58602, AT5G04460, AT1G68680, MYB78, CYP71B6, SNM1, AT3G13840, AT3G07340, XPO1A, ERD2B, MIR858a, AT4G12780, AT4G02830, ALY4, AMS, AT4G35070,
AT5G20560, AT1G67060, PIP1;4, UBQ7, ATG8H, RSH4, AT1G62760, AT2G28725, AT2G45060, UMAMIT33, AT4G10490, AT5G18910, AT3G01260, PMT2, AT1G72840, AT2G01023, AST91, AT1G65541, AT1G10040, PHYLLO, UGT73D1, AT1G76980, AT3G46668, AT1G03040, AT4G04460,
EXO, AT5G22470, AT5G08055, AT1G13608, PFD6, AT4G30500, AT1G52310, AT2G32580, PPa1, CER3, UGT73C6, MAP65-5, AT3G43890, AT1G23230, AT5G21090, AT5G60400, ENODL9, AT5G66590, AT1G29420, AT1G22890, AT1G02816, AT2G39910, EMB2001, NDF5, AT4G16008,
AT1G71370, AT4G14276, AT1G11210, RGF1, AT4G36970, AT4G21215, PnsL1, AT5G14602, AT1G52700, AT2G36730, MEKK3, AT5G20670, AT5G59330, AT1G66890, AT4G08260, HTH, AT2G19000, AT5G39895, AT2G24870, ROD1, KICP-02, AT1G52220, AT2G31440, AT1G35890, PEX11B,
AT3G27845, AT5G46200, AT5G39370, AT5G26848, AT5G58300, SAT32, GP ALPHA 1, AT3G46420, TEM1, AT3G46990, AT5G46871, AT5G36228, AT5G37350, AT2G47250, AGL20, AT4G36530, UGT73B2, AT1G21150, AT4G30350, AT3G13180, AT2G33320, AT1G30350, AT1G62950, CSLC04, HAM1,
LCB2, AT4G27415, AT2G44578, NAP57, AT1G20310, AT5G61260, AT1G34570, DHDPS2, AT5G40690, AT2G40316, AT2G18180, AT3G52390, AT1G64628, DAZ2, AT2G27540, AT2G39130, CYCD3;1, AT3G03060, AT5G62370, LSH7, AT1G68820, AT2G04235, AT2G22760, AT2G28870, CSLA07,
AT3G55700, ACD6, ANX2, AT1G26710, PMI2, OFP8, STP12, AT3G12510, AT3G62730, AT3G07540, AT1G04340, AT1G78310, AT3G15160, AT5G65530, MYB96, AT5G22794, AT3G47543, WRKY36, AT1G13500, AT2G03790, AT3G60310, AT1G76480, AT5G04390, AT3G22080, AT3G54470,
AT1G60420, ATL63, PQL3, AT1G67420, TT16, AT2G44510, AT5G10760, CDT1, AT5G13360, DES1, AT4G28940, AT3G47510, AT2G29150, AT5G66820, BEE2, scpl38, AT2G14800, PTR2, AT1G24147, AT4G11745, AT1G18770, AT3G25470, AT2G41475, SDT, U60.1F,
AT2G03913, AT1G49590, AT2G04420, CBL, AT2G29030, AT3G12977, GHR1, AT3G55230, AT1G20060, GolS7, CLE25, EML3, AT5G16470, AT1G78230, RAP2.1, BCCP2, AT3G60260, AT1G16950, AT2G36350, MYB115, HON4, ABCB15, AT1G65120, GRP9, AT4G09920,
SDR2, HVA22E, COR413IM1, NIK3, AT3G52550, AT4G12617, AT5G42500, AT5G67610, AT5G62576, AT2G36632, AT5G55370, AT1G52618, AT4G37190, SAUR36, Toc90, AT3G50840, ANAC026, AT2G46100, AT2G36920, RGTA2, AT3G46890, AT3G25410, AT4G16550, VAMP721, PIN1AT,
LCR33, ABCG31, SEC, AT1G23530, AT1G64360, KAN, PLDGAMMA3, AT1G63206, AT3G50300, AT4G27130, AT4G02620, AT1G53210, PUM2, NPQ1, AT4G34419, AT1G04830, AT1G13470, AT3G43110, LCBK2, AT3G19610, AT1G16180, AT2G31690, AT3G05260, AT2G23390, AT5G28060,
RBP45A, AT1G80831, MYB11, AT4G33900, AT4G22730, NTRB, UBQ1, BCAT-2, SLP2, NdhL, AT3G04660, AtVEX1, AT3G04170, CYP96A13, MNP, AAP4, IQD1, IRT1, AT5G50136, AT3G08636, AT5G35740, CPK29, AT5G44286, AT1G13930, AT2G40120,
CYP707A4, AT3G44430, TRM9, AT2G15880, AT5G60670, CAD1, UMAMIT14, AT2G04810, CRF2, LACS9, AT3G25850, AT5G01650, DRT111, AT5G05900, AT5G11680, AT5G38344, AT5G38270, AT2G39415, AT2G18920, AT5G49350, AT5G38360, AT1G30630, SPO11-2, ZCW7, AT3G45935,
AT5G46780, AT1G76530, AT2G41480, PRPL28, AT5G45580, EDA1, ECT8, INT1, AT5G38570, AT1G74120, AT5G45590, AT3G05830, CEL5, AT1G23520, AT5G20640, AT3G04930, SR1, ZIP3, SCRL8, FSD2, AT1G04684, URH1, AT1G52100, TPPE, AT5G26790,
emb1441, AT4G35530, AT3G21470, AT3G47830, AT3G56420, AT5G53070, AT3G10060, PRF5, AT1G02740, AT3G14160, AT1G50180, AT5G39200, NAC032, ILA, AT5G53880, AT5G11470, AT5G47160, AT2G13500, MGH3, AT2G04070, EXLA1, AT4G32390, AT1G52360, AT1G03100, RPL12-C,
GSTZ1, AT3G44370, NAC049, AT3G62285, HAT2, MIR395c, GOX1, AT5G01150, AT4G37685, NAC073, AT5G36260, BZO2H3, GOS12, AT3G20270, PMP22, APL1, STL2P, HB51, AT4G19610, IGMT2, AT5G56730, RFNR1, AT2G33655, AT1G62510, AT5G62360,
CYP72A15, AT3G19010, AT3G58080, AT1G34470, AT5G07820, AT5G13400, AT3G48030, TBL30, PLC2, AT5G06830, AT1G35210, AT5G13370, AT1G25510, AT1G06640, XCT, AT4G24350, AT3G60440, AT5G39900, KCS8, TRM25, AT3G08600, Tic20-IV, AT1G13230, AT3G20260, AT1G70550,
BNQ3, AT1G76470, AT1G20760, AT2G29370, AT1G67310, AT5G01225, EXO70G2, AT3G17130, AACT1, AT2G41060, AT1G50280, AT1G30600, AT1G49520, AT5G26270, AT1G06200, AT3G17850, AT3G51000, AT1G51730, NAP, AT4G33100, AT3G22260, HPR, AT2G16810, AT4G31740, GSTL2,
AT3G52610, AT1G67950, AT3G01630, AT1G16270, AT4G10130, TLP-3, TPS10, LURP1, KCO3, AT2G17280, AT3G15670, AT5G44380, AT1G53070, CORI3, AT4G10200, D6PKL2, AT5G18404, OMR1, AT1G68430, IDH1, TRFL2, AT2G02103, GRP3S, TRM20, AT4G08869,
AT2G36360, AT5G37740, FAD8, BRX-LIKE3, AT3G10240, AT5G10750, AT2G38550, AT3G19620, MES19, AT4G34140, AT2G18670, PYL2, AT2G18270, AT3G19740, ANK1, AT1G18160, ATSPS4F, AT2G23400, AT2G25480, LTA3, AT1G77800, GEX1, DGL, TRM18, PES2,
GAUT13, AT5G57890, PGLCT, AT1G45238, UGT85A1, AT4G19620, CYP71A25, AT3G63052, AT4G39745, AT3G07150, AT3G13900, AT3G26445, AT1G14580, UBP17, COBL5, ZW2, AT1G77600, CHIA, AT3G62110, AT3G63020, ACD1-LIKE, NdhM, MPK3, AT3G45900, YAB3,
AT5G42420, AT2G20320, HA7, AT5G40945, AT4G20115, AL4, P5CS2, AT3G55605, AT5G22890, AT1G47740, AT4G30170, AT1G52415, AT4G31280, LBD32, WAKL4, AT3G48570, AT1G27930, AT4G24810, FDM4, AT2G02148, AT3G07450, EMB3114, AT1G22830, AT1G16510, HTA7,
AT1G09625, MYBC1, RLK902, AT3G12440, SK5, FAB1C, AT2G32190, IDD2, AT2G05510, WHY3, AT1G16210, AT1G53541, AT4G13030, SWEET9, MED9, INT2, AT5G21960, SHR, OFP7, AT5G61330, AT2G22820, AT4G40065, AT1G64150, AT4G29990, AT1G67105,
AT4G17790, AT1G14490, PUM17, AT3G55720, AT5G22310, AT1G53860, AT5G57887, AT5G55780, AT5G18755, AT5G46000, AT5G54760, AT3G58250, CLE16, EMB975, AT2G21530, HD2C, AT5G28824, SNX1, CPK30, AT5G36280, GALS2, WRKY33, AT4G25040, SSL1, ABCD2,
TUA5, AT5G66535, AT3G21490, AT1G73650, AT1G28750, UMAMIT11, AT4G25386, AT4G03230, AT3G10930, AT1G22110, PR5, AT1G71980, AT1G53935, AT4G11290, AT3G11470, AT5G16140, AT1G53110, TTA1, XI-I, AT3G14860, AT4G23900, AT5G09445, AT5G44970, AT2G01210, AT3G15300,
AT5G59020, AT1G51402, AT5G10800, OBE2, AT5G43066, WNK2, AT3G07900, AT1G79529, C/VIF1, BSMT1, AT2G02840, AT3G22240, NST-K1, HSP23.6-MITO, AT3G50800, AT3G23930, LBD21, TT1, AT1G32530, AT1G54355, AT5G42290, AT3G11690, AT4G34320, AT5G18900, BNQ2,
ASD1, CRA1, AT4G16330, AT3G07930, AT5G23100, AT4G30250, PRA1.A2, SLAH2, AT2G23700, LCR46, SYTA, CDPK6, PKS2, iqd33, AT4G22050, AT2G30032, AT2G42365, LCR82, AT5G18980, OEP6, TPPB, AT5G62610, AT4G21970, AT3G60710, CSY1,
AT2G40925, EMB2786, AT1G03650, AT5G03995, AT5G17900, CRY2, FER1, EIF4G, AT1G61475, HIS1-3, CIPK26, AT4G05340, AT1G15590, AT2G40935, SPPL5, BRD4, AT5G20400, ENODL12, NBS1, AT2G39805, PAB5, AT5G25210, AT4G16670, PYL10, AT3G21670,
PDLP1, AT4G39900, AT5G17760, MDP40, AT5G01740, DCI1, AT4G10060, AAT, AT1G55240, LGO, AT1G68945, AT-HF, AT2G22650, PVA12, AT5G05720, AT5G39590, RPN1A, AT3G25573, AT3G63006, AT1G03920, GONST4, AT3G27500, TBL38, NAKR2, AT4G30230,
AT5G13917, CXE12, Phox2, AT1G52615, AT2G17920, AT4G25980, AT4G16444, JASON, UBP18, SOFL2, RLP6, PR-1-LIKE, AT1G68490, AT1G73550, AT1G21630, GASA2, AT1G03670, AT4G37100, AT4G16835, AT1G64890, RNR2A, AT1G48540, AT1G49390, AT1G18950, NET3A,
AT2G32788, ARI16, CIPK18, AT4G25940, sks18, AT1G08315, PHIP1, SRP2, AT3G27325, DML2, AT4G36600, HEN4, AT2G29300, AT3G06270, MC8, AT1G33780, AT2G36510, ARF10, MIR173, AT1G12330, AT5G60335, PFK6, AT5G03495, AT3G62245, AT1G67900,
HK2, AT3G61810, AT5G17980, AT1G62680, AT3G43850, AT3G17998, AT1G51330, BG1, AT1G25230, AT1G66290, AT5G56369, LBD4, AT5G42785, AT2G21380, ATPXG2, AT4G36460, IAR1, AT3G27809, ATDOF4.2, CXE20, AT1G68070, AT1G55365, AT1G26970, AT4G31690, HSF A4A,
AT5G40140, AT1G14270, GAUT7, AT5G25050, AT2G41920, AT1G06210, EMB1006, AT2G02600, NAGS1, G-TMT, AT3G05610, AT1G71520, AT1G68080, AT2G28710, AT2G43240, CDS5, PMH2, PRK4, WAK3, AT3G01340, AT4G37810, MYB19, AtCaN2, AT2G39020, EEL,
AT3G61678, AT3G23960, AT4G19970, WRKY67, AT1G61930, SWEET7, AT1G25240, AT2G04800, AT4G15160, AMP1, AT5G46610, GSTU25, AT1G72125, AT1G21800, AT3G61270, KAN3, AT1G02810, CuAO1, GER3, AT1G19830, SPR1, TIF3B1, AT3G48020, PES1, NRPB5,
AT4G38552, PUM24, AT5G35580, TPR1, ACS10, AT1G73066, MIR171a, AT1G72340, AT1G11040, AT3G50320, MYR1, AT5G37030, SYP111, AT5G11370, PEPR2, MC9, AT1G06980, LCR1, AT5G01050, AT1G69900, DOF4.4, INVH, AT1G47885, AT1G10280, AT1G69790,
TGA10, AT3G59110, AT3G15080, TSBtype2, AT2G39040, AT2G05590, BR6OX2, AT3G25570, AT3G11760, AT3G19035, AT5G14120, CKA3, AT2G22280, AT5G37440, AT2G10921, ETR2, UTr7, RLP7, ARCK1, AT2G45315, AT1G12070, COPT5, AT2G43450, AT1G11370, AT2G38544,
SGS3, AT1G16220, ABCB20, AT4G40030, AT4G23432, AT2G24800, TUA2, GLR3.5, AT1G52857, AT4G09190, AT1G59880, AT3G17720, CYP71B14, ERF5, AT1G69160, AT3G46650, NIP4;2, GSTU4, STN1, AT3G03776, RbcX1, AT5G66985, RABA1d, AT1G45170, SYP32,
AT2G34970, SCL8, scpl14, AT5G57625, AT1G32375, NADP-ME1, AT1G49000, AT1G59690, AT4G22360, AT5G24870, 2-Cys Prx B, MAPKKK5, 3xHMG-box2, AT1G22100, AtIPCS1, AT5G11070, AT3G43490, RPS9, MIR166a, SPA3, AT1G80140, AT4G35430, AT5G57820, AT1G75600, AT1G55800,
AT4G33840, AT3G13674, PYL11, AT5G03060, BB, AT1G22970, AT2G13450, MSI3, AT5G37910, AT5G20170, AT4G15710, AT4G18060, AT1G67170, AT3G04855, AT1G60760, AT5G57210, AT1G33480, SSP5, AT3G47940, GSTU16, AT5G25310, CLE26, AT3G25715, ZAC, NET1A,
PHT3;3, AT5G54980, PANK1, AT1G23450, AT4G23390, AT4G39756, MOB1-like, AT3G62330, AT2G19180, AT4G02325, AT3G46680, KCS19, LSH2, ATRBP45C, AT4G05490, PEI1, AT1G14340, LBD14, TRX z, PPI2, AT3G19235, MBD13, AT2G19146, AT5G59270, CSLB03,
AT2G33550, AT1G78895, AT5G65040, CRK34, AT2G38570, AT2G40860, AT2G21130, AT2G41980, HSP18.2, AT5G39645, BAM5, AT5G39471, CNGC14, ADR1, AT2G21340, AGL28, AT5G50140, NHL3, TCP24, AT4G13110, RBL10, RABA2c, UTR2, CYP86C2, NAC052,
HB6, AT2G41050, AT3G09450, AT1G12490, AT5G46080, ADK1, SCRL7, AT1G73930, AT1G01170, TT8, AT3G03280, MIR166c, LAZ1, SULTR1;1, AT2G31740, XIH, AT2G27930, AT2G38870, PSD2, RPT6A, AT4G24110, AT4G31490, AT1G66190, AT3G06460, AT1G14549,
AT3G14320, BRM, AT3G23633, AT3G44060, SYP131, BSK7, AT2G39300, AT3G28220, AT5G58750, AT2G09795, AT2G33190, NUC, MAPR3, AT1G54385, AT3G08640, GYRA, AT5G37210, AT3G50290, AT5G27140, AT4G05018, AT1G47395, STP4, ASL15, AT5G62030, AT4G31880,
MUTE, AT5G10310, AT1G02610, ATH1, ACA3, EMB1467, AT3G59350, CRK3, NAC099, DYW1, NAC004, AT5G06165, AT3G08890, AT2G47050, AT2G44120, AT1G65510, AT1G75960, AT1G47280, CNGC17, AT4G08176, AT1G10220, EMB2719, PSP, AT5G35735, APK2A,
AT5G51380, AT5G43535, SAP130b, AT5G04070, MEB1, NAC101, MES11, FDH, AT1G64340, REF4, AT1G29980, CYP702A1, AT1G31319, GA20OX1, AT3G49950, AT5G11870, AT1G15405, ORP3C, AT2G05786, AT3G46750, UCC3, AT1G12300, AT1G05575, AT1G49405, AT2G43700,
AT4G21460, AT1G13380, AT5G16285, AT4G34380, FLA18, AT1G22040, MGT4, DXR, AT5G65590, GATB, DHAR3, PDS1, AT5G41675, AT1G05790, AT3G25400, AT1G07485, AT5G47620, AT1G09480, HB-12, CAD6, AT1G75730, AT2G46540, AT5G43910, AT2G08986, ELIP2,
AT3G17150, KLCR3, AT5G40090, AT5G63260, AT4G36268, AT1G44010, AT4G24410, AT2G13125, AT5G59210, AT5G20390, AT2G18420, CPK26, PUMP1, AT1G80850, AGP25, AT4G18070, AT5G11250, AT1G33612, AT1G04700, AT4G03020, AT4G28140, LCR, AT2G32970, JKD, KCO2,
AT2G01610, AT3G11850, ST2A, AT3G15130, SESA1, AT4G31290, AT4G31570, AT1G03660, MBAC1, TPPF, AT1G13540, AT3G47342, AT2G18010, AT5G47710, RHD6, RAE1, BOR4, AT5G01880, NTMC2T6.2, PUM12, AT4G30180, CARB, MIR159a, AT5G41920, AT3G26070,
WOX13, AT5G22020, AT3G53810, RIP5, CYP81F2, AT3G28870, AT5G02710, ING2, AT2G33730, AT1G71870, AT1G34060, AT2G39240, AT3G24600, AT1G07135, AT5G37360, AT5G50190, AT1G49245, AT5G44600, AT4G34330, AT3G42830, FAR8, ELI3-2, AT5G03010, ADS1, AT1G55440,
BIP3, AT4G16980, CCT, AT3G29305, AT5G38670, AT3G07710, AT3G22430, AT3G56730, TAG1, AT4G16970, GLP5, AT5G23680, NADK3, AT4G15755, UGT85A7, AT1G62030, AT5G06865, AT5G66053, AT5G28288, AT2G45406, AT1G78190, ACA4, PAP18, MIR391, AT1G65830,
AT3G24860, AT1G31790, AT3G18815, AT3G54680, AT5G63195, AT4G13820, FEI2, AT1G74940, AT1G53400, CYSD2, ACS2, AT2G31018, AT5G13350, AT2G01720, PSY1, UMAMIT7, AT2G25200, TBL9, AT3G49910, AT1G03440, MCM10, AT2G33200, AT1G51400, NAC011, AT2G25050,
SSP4, LBD41, AT3G24480, AT5G17070, TAA1, AT3G22440, HAM3, AT4G00893, XERICO, SUVH3, AT5G08500, AT5G51055, AT4G12334, ZIGA4, RK1, AT4G05400, AT3G07750, AT3G60328, AT5G04980, CYP77B1, AT4G26400, ZIP11, AT2G43535, AT5G48530, BPS2,
AT5G23200, AT4G33040, AAE3, AT4G25730, ABCB21, TRM12, AT5G42405, AT5G58784, AT3G12915, AT5G41774, RPN8A, AT3G05110, PUP4, AT1G02750, AT1G18773, AT1G78410, SHI, MAKR4, AT5G62620, AT1G47370, AT5G44040, AT5G42560, GC1, LOG7, PHT3;2,
AT3G02468, AT1G61860, RPI2, UGT75B1, TBL21, SDIR1, AT2G39360, AT3G46300, AT4G17760, ERDL6, BRS1, AT2G04220, AT5G02815, AT1G72720, AT5G21080, AT1G13130, RHA1, AT3G12965, AGL71, CRR22, WRKY11, AT1G30250, XTH9, DOGT1, AT2G36854,
AT2G19090, SFP2, AT1G75800, AT4G37380, PAE1, AT5G18040, AT3G23460, AT1G19660, AT4G31805, AT2G31930, AT4G36988, AT5G63040, AT4G12065, AT4G20080, BBM, AT2G31862, ETC2, TAC1, AT5G48800, AT2G04041, AT1G54260, AT2G21630, sks3, EMB3143, AT5G06280,
AT2G18917, CLV1, PUR ALPHA-1, AT5G39410, AT5G02615, CKL2, CYS2, AT5G44060, AT3G22550, AT1G69990, AT1G28390, SRF3, AT2G37100, WAK4, PP2C74, AT4G12770, AT2G25052, AT1G11170, AT1G62530, LBD8, AT1G55615, AT5G51170, AT4G27570, AT3G58550, SYP132,
AT1G11440, PIFI, AT2G43990, UGT76E11, NSH5, AT4G14385, AT4G29100, AT4G35210, BAG4, AT1G02770, PNC1, TRM11, UMAMIT29, NAMT1, QWRF7, AT5G22315, SLG1, AT2G27630, AT1G27030, SPHK1, AT3G20555, AT1G71070, TIF3H1, AT2G15590, AT5G46270,
MSRB5, AT5G39940, AT4G27654, PTB3, AT2G17845, AT3G07260, DEL3, AT5G42010, EMB2654, SCPL43, AT5G52770, ENT6, BRU6, MGP, scpl50, AT3G18280, AT3G23570, ULT2, AT3G53010, AT4G17720, ATG13, PG2, AT3G27970, AT5G05657, AT3G58580,
AT5G01610, AT3G62190, AT2G22660, RTH, AT1G68940, BAG3, KTI1, AT3G29260, AT4G03450, AT5G19070, MORF9, AT2G39400, ATA27, LEA4-5, AT4G29610, AT2G24060, AT3G07640, AT3G11390, AT5G28262, AGF2, AT3G46500, AT5G42635, AT2G26230, AT2G20635, AT2G18110,
ULP1D, STR18, AT4G12380, AT3G27027, AT5G42440, AT5G23510, ADT4, APX5, AT1G74680, MYB49, AT1G06990, AT2G40815, SLD2, TUB8, AT1G55200, MES9, AT2G02026, AT3G22230, AT1G14990, AT4G36610, KCR1, AT4G20320, AT5G47610, MIR864, AT5G18130,
AT5G45973, AT3G25960, MYB59, ARGAH2, AT3G60647, RPL10B, PEX3-1, AT3G27590, AT2G19750, AT1G58460, AT2G30695, AT3G27210, CXE17, BSH, LZF1, AT5G44283, LACS3, MIR399a, AT1G09980, CPT, AT4G38890, AT2G04650, AT5G12320, AT1G01320, AT1G64320,
AT3G61117, AT3G24535, AT4G37240, SAG29, AT4G26290, AT5G15520, AT1G22230, AT5G11710, AT2G33400, AT1G09935, CAMS1, RBL7, AT5G26220, ATARD2, ARP8, RTFL7, AT5G26731, CYP87A2, APX2, AT2G44220, AT5G24155, AT1G64370, ERF14, AT4G28362, AT4G10507,
SUVH1, AT1G01115, AT3G56590, LOV1, AT2G01130, AT2G36550, CWINV2, BBX30, BOU, AT1G51850, TAT7, AT5G55410, AT5G39250, CSN5A, CIPK9, MIR426, AT4G19380, AT4G14310, AT3G44170, XPL1, AT1G05720, RDR2, AT1G60680, XYL1, AT5G40847,
CYP86A7, AT5G52605, AT5G24210, CYP707A1, AT3G10720, FAS4, PUB18, SIAR1, AT1G31875, PIL2, AT3G30460, NF-YA2, AT1G44030, AT3G09500, CSLB04, AT1G77500, AT5G15790, AT2G36480, AT1G68935, AT5G41050, AT1G19380, AT3G14470, AT2G27389, OFP18, AT1G67340,
ATCHR12, ARP5, AT5G16960, AT3G51530, AT3G63050, AT3G14280, AT3G45580, AT3G47080, cPT8, AT4G28088, GPAT7, AT2G38430, PUP1, AT1G05840, AT4G12540, AT2G31271, AT4G31960, AT5G56700, AT3G54730, ARR7, AT3G60520, AT1G08180, AT5G56480, AT5G12940, RLP55,
AT4G02170, AT1G28570, AT4G28100, HAB1, AT5G52130, AT1G08790, AT2G34450, AT1G17030, AT3G29034, KNAT3, NUDT22, AT5G38790, At17.1, AT3G25460, AT5G53486, NAC028, RPL, AT5G37340, GlcNAc1pUT2, AT5G35120, AT1G74460, AT3G28216, EHB1, BGLU11, AT5G14510,
FIP2, AIRP2, PEP7, BAT1, AT2G27660, PDIL1-2, AT3G15604, FBA2, AT1G73780, AT3G05270, HB18, RPF2, ABCC8, AT5G02700, CA2, AT5G52880, AT3G62510, AT2G35910, CIP1, IQD7, CYP91A2, AT2G39710, IPK2a, SCO1, AT4G13970,
SCN1, ABCC5, UAH, SCAR2, AT3G46666, AT4G12530, AT3G52670, ATG18G, AT1G02150, AT3G56408, AT3G06160, AT5G61490, AT1G31270, AT3G41761, AT1G31090, AT5G52890, CRK39, AT4G09587, AT2G38830, PDLP2, ATCHX13, AT3G07920, AT2G19160, ALL1, AT3G13230,
AT2G19280, AT5G19500, CRSH, AT5G12050, HAE, QRT2, AT1G07990, AT2G24880, AT4G23960, AT3G04320, FMO1, AT3G51620, AT4G13060, PKS4, NAC075, AT1G20460, IAA5, DEP, AT4G13220, AT5G51630, VIP4, ATL4H, NRAMP1, AT3G22072, IAR4,
EBP, PRL1, AT2G37600, AT3G52210, AT3G59150, AT2G37110, AT5G58200, AT5G53090, AT4G08960, GGPS2, AT5G04347, AT4G08940, AT3G06760, AT5G60990, AT3G14240, AT1G66940, AT5G03220, AT4G27020, AT2G38180, AT5G05365, AT5G25070, AT1G02210, ABF4, AT5G49448, ABCB11,
MIR167d, AT3G28040, AT2G26270, GPAT2, AT1G62370, AT3G53080, LHT1, BLH7, AT4G29450, FIM1, SRS6, AT1G64850, DIR1, AT5G11475, HINT4, AT3G25590, AT3G44940, AT1G17970, AT4G28085, ORA47, ATS3, AT3G25716, AT5G43180, PAP19, AT4G14720,
AT1G68410, DECOY, AIL7, AT3G12940, BLOS2, AT3G28660, EXPA11, AT3G59620, DEAR3, AT2G05790, AGL31, AT1G71015, AT5G49800, NUDT18, AT3G33530, TINY2, AT4G21620, AT3G01560, AT1G59630, AT1G29040, AT5G13880, AT1G77160, HSP60-2, ILL6, AT5G13090,
AT4G08990, ATCS, AT5G03204, XTH5, AT2G01920, MDH, AT3G58430, WRKY38, AT1G75880, AT1G70280, AT3G51057, AT4G10265, AT4G20095, ABCF5, AT5G15040, OPS, AT5G16010, MIR319b, AT2G01580, AT1G67025, CBF4, TOC120, MLO5, AT1G53780, AT1G11710,
AT2G07687, AT3G14360, AT1G27190, AT5G59700, AT5G28410, AT1G18335, ABCG43, CXXS1, AT3G09580, AT2G04675, EXO70H2, AT4G16920, AT5G42320, AT5G22700, AT4G14746, AT5G07080, AT5G26620, AT3G50695, UMAMIT8, AT2G07521, DEG14, AT5G14980, AT3G20620, UGT74F2, AT5G39380,
VIP1, AT1G71690, AT5G01030, AT1G43171, VAG2, FQR1, ROS4, XPB1, ATKRS-1, AT1G70100, AT3G01345, AT1G63220, AT5G64600, AT1G28305, AT3G11210, MUB6, CYN, AT4G08028, AT3G19460, AT3G29070, AT1G09421, AT2G34750, WRKY35, TRA2, ADPG1,
AT3G46540, AT1G22170, AT1G68330, AT5G57730, AT5G38240, AT2G37840, AT4G16430, YUC2, AT1G55175, SOT7, AT5G41460, AT5G59080, MIR846, RALFL26, AT3G22910, AT2G40010, AT2G06420, PP2-A5, AT3G46600, AT3G52345, AT3G47348, HB32, AT5G19420, AT1G60670, AT3G49510,
AT2G27228, AT1G66852, AT4G13572, ERD6, GL22, AT1G20540, RHA3B, AT5G02640, XK-1, CA1, AT4G02580, AT3G62400, XTH19, AT3G28899, HSF4, AT1G17744, AT1G68030, AT5G48900, CYP709B1, AT1G79600, AT5G25530, AT1G69360, AT3G19630, AT1G47780, AT2G18570,
GA20OX3, AT5G47540, AT1G12451, AT3G63090, AT4G11400, AT3G23470, RL2, AT3G52530, AT5G05110, AT1G72620, NRPD4, AT1G56418, ITPK4, AT5G05945, RR18, RHS8, AUG1, AT1G71290, UGT87A2, ALF4, AT1G21065, AT1G29250, AT5G60350, AT5G43740, AT4G39780,
MIR404, AT1G55260, AT1G69520, AT2G35640, AT3G05990, AT5G03050, AT5G66960, AT4G11845, AT5G52190, AT3G10080, AT1G61240, PDX1.2, PLA-I{gamma}1, MGP4, LAC2, PME7, CYP76C6, AT2G31150, SCL3, AT3G20898, AT5G11610, AT5G63200, SCRL9, AT5G54010, AT1G52660,
RAB8C, AT3G24850, AT5G08520, CDC6, AT1G65780, AT1G78922, LLG3, XBAT35, YUC8, AT4G10930, AT3G19850, DMS3, AT5G60430, ASG5, KT2, SAC9, AT4G19670, AT5G26200, AT1G70740, DAR3, AT2G20350, AT3G27968, AT3G19055, AT1G06900, LRX2,
AT5G45190, CAP1, AT2G33010, AT2G16250, AT3G15240, AT3G52170, SNAP33, AT5G11900, YLS5, AT5G13620, FAO3, PIP5K3, AT5G48050, DOF4.7, AT4G37560, AT2G44798, AT1G44414, ABCG11, AT1G72950, AT1G56130, KNATM, AT3G16117, AT5G61280, AT1G13448, AT4G17718,
AT1G77580, AT3G10470, ATG6, AT5G41992, AT3G60660, AT1G63880, AT3G54625, AT1G12760, HMG2, AT1G05170, AT5G05985, AT1G69420, RLP23, PHT1;3, AT1G27890, RMI1, AT1G07710, AT5G36960, RPL3P, AT5G26617, Hop3, AT2G31390, AT3G21450, AT2G41990, AIP3,
AHG11, AGP6, AT1G44940, PAB7, AT5G03120, AT5G07980, AT3G26935, AT5G07020, AT5G46310, AT3G45220, PUM10, AT2G16530, AT4G39690, AT3G02790, XLG1, AT5G56410, AT1G63522, AT5G20310, AT3G08505, PLT2, AT3G05190, AT4G13400, CHX12, AT2G02060, AT3G02840,
RD19, AT5G27280, AT5G52670, PMAT2, AT4G26410, IDD1, SINAT2, CKA2, AT5G27290, PUB19, AT3G63003, AT5G17140, AGT2, HSFA2, AT1G58007, NiaP, AT1G07705, AT5G18362, AT3G26820, AT5G47490, UGT76B1, AT4G36850, AT1G11770, AT5G45630, C/VIF2,
AT1G53930, AT2G33006, AT4G24700, AT5G33300, AT3G03680, AT1G72730, AT1G69020, AT3G50880, AT2G03010, RPL34, AT4G22305, AT4G29415, AT5G03668, AT5G21100, AT4G12820, AT4G12290, AT1G12190, AT2G03350, AT1G32700, AT1G03560, AT1G49500, AT3G27480, KNAT2, SEOR1, AT1G11690,
ABA4, TEL2, AT5G40000, PAN, AT5G22090, SAR1, AT1G10730, AT3G53740, AT5G23900, AMI1, AT1G04330, AT3G04860, AT2G14510, CRR42, AT5G38550, AT4G35589, AT1G57730, AT1G16640, NOP56, PP2-A8, ftsh4, MBD12, AT2G21160, AT2G19910, AT1G04295,
FLS5, AT4G24070, AT3G47965, AT2G34340, SIP2, AT5G23665, CAF1a, AT4G22470, AT1G63770, AT3G54440, AT3G22436, LKP2, AT5G49215, NAR1, Tudor1, AT1G14430, AT5G05130, RBP-DR1, MLO6, CHX18, AT2G22610, AT5G38040, AT1G21080, CYP93D1, AT4G18680,
AT1G53450, SOFL1, FYPP3, AT5G53220, ASG1, FTRA2, AT5G41730, HCC2, TNO1, ALDH2B4, At1g78690p, AT2G30090, AT1G45243, AT3G60760, APRL6, AT5G13760, TAFII59, MP, IRT3, TOM22-I, AT1G16760, AT1G61750, PYL13, AT1G25320, AT3G27320,
AT3G48860, BSK3, AT5G07670, AT3G17490, HIPP27, AT5G47970, AT4G13575, AT4G01860, MIR172e, AT3G55240, AT4G29905, AT4G38350, PUP15, NPSN13, AT1G29540, TAS1B, AT1G07119, REV3, GDPD4, AT3G32980, RDR6, PUB8, G3Pp4, AT5G44290, AT4G16070,
AT2G06166, AT1G24145, AT2G44830, MYB79, BFT, AT1G27100, TT2, PROPEP6, AT3G18020, AT2G03370, AT1G34095, AT3G25700, AT5G44894, AT4G27435, AT1G05710, AT2G28790, AT3G28370, AT3G55540, TRM13, HUB1, AT3G15970, AT2G42110, AT1G31310, BLH6, AT1G43665,
WAKL6, AT2G18780, AT1G05740, AT2G28755, AT3G47550, 5PTASE13, AT5G16460, RST1, AT1G62520, AT5G44306, AT5G35370, LOG5, SAP, AT5G05090, AHA10, AT1G61700, AT3G51220, FER, TEL1, PUB45, AT3G20180, AT5G19151, GPP1, scpl6, AT1G51120,
AT1G51820, AT5G11350, TBL6, AT1G17540, PPH, AT5G33393, AT2G21430, AT3G28780, AT1G67820, UGT71C1, TRY, AT4G01150, AT1G30930, scpl20, AT1G08220, AT2G14289, AT3G59080, AT5G35405, AT1G72090, ANNAT4, PDE247, AT2G20780, 3xHMG-box1, AT4G24265, CWLP,
GulLO4, CYP98A8, AT2G03932, AT1G53410, AT2G43930, AT3G29560, NF-YB3, YSL5, AT1G78420, AT3G50270, CNGC1, AT2G36970, AT2G29020, CYP94B3, AT3G52460, AT2G05995, RLP48, AT3G48220, LINC1, HB30, AT3G25640, GC2, AT3G19240, AT2G39975, CYP81K2,
AT1G19010, WHY1, MSL9

Regulon: SGR5 binding targets
Family: C2H2
Product: C2H2-like zinc finger protein
GEO sample: GSM1925250
